GO term: regulation of dendritic spine maintenance
Species: Mus musculus
Database: Gene Ontology annotations
Description: Any process that modulates the frequency, rate or extent of dendritic spine maintenance.
Identifier: GO:1902950
Parent terms: is a regulation of postsynapse organization; is a regulation of plasma membrane bounded cell projection organization
Regulates: regulates dendritic spine maintenance
Child terms with annotated genes: negative regulation of dendritic spine maintenance (7); positive regulation of dendritic spine maintenance (9)
Aspect: biological process
Evidence codes: IEA electronic annotation; IMP mutant phenotype; ISO sequence orthology; ISS sequence or structural similarity

Genes annotated directly (5):
- Abhd17b (abhydrolase domain containing 17B): involved in, IMP (has input UniProtKB:P31016) PMID:27307232
- Fcgr2b (Fc receptor, IgG, low affinity IIb): involved in, IMP (occurs in hippocampal neuron; part of cellular response to amyloid-beta) PMID:23921129
- App (amyloid beta precursor protein): involved in, ISO
- Homer1 (homer scaffolding protein 1): involved in, ISS; ISO
- Vps35 (VPS35 retromer complex component): involved in, IEA; ISO

Further genes annotated to more specific terms (14):
- Apoe (apolipoprotein E)
- Cfl1 (cofilin 1, non-muscle)
- Erbb4 (erb-b2 receptor tyrosine kinase 4)
- Fyn (Fyn proto-oncogene, Src family tyrosine kinase)
- Grin1 (glutamate receptor, ionotropic, NMDA1 (zeta 1))
- Grin2b (glutamate receptor, ionotropic, NMDA2B (epsilon 2))
- Grin3a (glutamate receptor ionotropic, NMDA3A)
- Ins1 (insulin I)
- Ins2 (insulin II)
- Nedd9 (neural precursor cell expressed, developmentally down-regulated gene 9)
- Pacsin1 (protein kinase C and casein kinase substrate in neurons 1)
- Prnp (prion protein)
- Zfp804a (zinc finger protein 804A)
- Zmynd8 (zinc finger, MYND-type containing 8)
